ABalppppppp
Caenorhabditis elegans, WormBase anatomy annotations

embryonic cell

Identifier: WBbt:0006599
Parent terms: is a embryonic cell

Genes expressed here (3):
- egl-18 (Putative transcription factor egl-18): WBPaper00004833
- elt-6 (Transcription factor elt-6): WBPaper00004833
- hcp-3 (Histone H3-like centromeric protein hcp-3): uncertain, WBPaper00005281

Genes expressed here: enriched, WBPaper00061340 (297):
mib-1, M163.9, sdz-36, orc-1, F54D5.5, smc-4, pax-3, unc-83, daf-19, fbxc-15, sgo-1, msp-142, hlh-10, jbts-14, C06E7.4, hel-1, F42G2.2, eftu-2, tmem-231, dyf-1, fbxc-50, Y17G9B.2, dnc-1, mdss-1, air-2,
his-18, K04F10.2, Y47G6A.32, aqp-6, gfi-3, F14H8.8, riok-1, D2096.12, cyb-1, dsh-2, fbxb-8, fbxb-103, kvs-2, fbxb-67, panl-3, scc-3, knl-2, rgs-9, nop-1, hrpf-2, B0205.8, npp-16, mis-12, rrf-2, cutl-20,
bub-1, K09E9.3, pole-1, dmd-5, C39D10.5, let-504, Y43F4B.10, unc-85, tctn-1, gpx-4, mcm-7, acs-4, F22E5.20, fbxc-17, fbxb-18, ceh-43, capg-1, ceh-57, nse-4, EEED8.15, chd-3, tdpt-1, citk-2, sas-5, hsp-1,
fbxb-100, rsp-3, tmem-17, ska-3, npp-26, K02B12.2, Y55F3AM.21, swsn-4, igcm-3, ulp-2, smu-1, nape-1, C03C10.5, nphp-1, fbxa-120, C40A11.4, swsn-9, dzpr-1, cav-1, pif-1, sptf-1, sax-7, tbcd-1, erh-2, fbxc-19,
fbxb-42, W04A8.3, T02G6.5, srp-2, let-418, cdh-12, fmil-1, aat-3, fbxb-69, frm-2, xol-1, pps-1, unc-84, C02B10.3, C40A11.6, flh-3, C48B4.3, fbxa-51, mcd-1, hmt-1, zyg-1, Y51H7C.15, bbs-9, gcna-1, C03C10.2,
dyf-7, hcp-2, W03H9.2, del-2, ubc-22, rab-10, T13A10.64, rad-50, F22E5.7, sir-2.3, npp-6, cnd-1, hcp-1, otpl-5, fbxb-19, teg-4, lig-1, mix-1, Y22D7AL.4, JC8.7, C05E11.3, ndc-80, smc-3, daf-10, vang-1,
trr-1, fbxc-51, sto-1, egl-46, che-13, air-1, hsp-70, F53C3.11, capg-2, rfc-2, npp-19, Y40B10A.9, sld-5, F48E3.9, dyf-5, mat-3, zig-10, rha-1, F19G12.3, arrd-1, Y67H2A.10, bmk-1, H37A05.4, trpa-1, mapk-15,
enee-1, ZK1127.12, C08F1.10, F28H1.1, F19G12.1, hcp-4, fbxb-43, ccch-3, athp-2, fbxc-20, smrn-1, mlh-1, fbxb-26, F19G12.11, PDB1.1, hil-2, Y27F2A.8, vrk-1, C16B8.4, trx-1, sdz-30, apr-1, rbm-26, ift-81, F58F9.1,
pri-2, T10B11.8, R01H2.8, rsa-2, txdc-9, C17E4.19, ZK470.2, F29G9.1, ceh-90, citk-1, Y75B8A.18, ekl-1, C08F8.6, F08C6.5, cdt-2, kle-2, T27F6.10, cyk-4, swsn-2.2, fbxb-45, snrp-200, maph-9, cest-29, C28G1.2, C33C12.4,
vab-2, K10D6.4, M01B12.4, efn-4, klp-4, clec-161, famh-161, fbxb-37, cdk-1, psf-3, pbrm-1, elof-1, cec-4, K07C11.10, npp-4, ham-1, tyms-1, ceh-45, Y54E2A.5, F27E5.3, ctf-18, Y39E4B.11, ttc-5, osm-6, ncam-1,
che-2, igcm-1, Y94H6A.3, F36A4.5, unc-2, xbx-4, kbp-3, ceh-21, rsa-1, dyf-11, C17E4.1, hil-3, phac-1, nhr-13, tcl-2, abhd-11.1, F59B10.2, lelo-3, T13A10.2, C23F12.4, Y47D9A.1, nemp-1, Y62F5A.9, M163.5, ccep-135,
F28H6.4, adt-2, srlf-31, fbxb-10, plk-3, C06E1.1, F44E5.4, gex-2, arrd-4, ani-1, T08D2.6, T16A1.10, mdt-15, cutl-29, nasp-1, his-24, hcp-6, R07E5.17, div-1, F48E3.6, dgk-1, top-2
